PFOCR Pathway Figure Associations 2024
Organism: Homo sapiens
Source: Harmonizome
Sets of genes/proteins extracted from pathway figures in research publications using optical character recognition, updated for 2024

PMC10965438__F15: EGFR, HMGB1, MTOR, NPS
  Macrophage membrane-coated nanomaterials and macrophage-based microrobot for the treatment of digestive system tumor (Pathway Figure Optical Character Recognition, )
PMC11084589__F3: CA3, MYD88, TLR4, TRAF6
  Increased pathway activity induces a shift from a neurotoxic to a neuroprotective state in microglia (Pathway Figure Optical Character Recognition, )
PMC11279831__F1: AP1S3, CARD14, CCL3, CD4, IL36A, SERPINA3
  IL-36 signaling pathway (Pathway Figure Optical Character Recognition, )
PMC140098__F7: AR, FHL2, RHO
  A novel inducible transactivation domain in the androgen receptor: implications for PRK in prostate cancer (Pathway Figure Optical Character Recognition, )
PMC2880865__F8: FGF10, FGF3, FGF4, SHH, SPRY2
  Revitalization of a diastemal bud (Pathway Figure Optical Character Recognition, )
PMC2921274__F2: CDH1, EPHA2, EPHB2, HRAS, SRC
  Eph receptors and ephrins in cancer: bidirectional signaling and beyond (Pathway Figure Optical Character Recognition, )
PMC10745077__F6: BAX, CASP3, CASP9
  Pro-apoptotic Bax-induced release of cytochrome stimulates the caspase signaling pathway in the mitochondria, resulting in enhanced hepatic cell apoptosis (Pathway Figure Optical Character Recognition, )
PMC3073290__F1: IFNAR1, IFNAR2, STAT1
  Models of how IFNB and GA activate PI3KD/Akt and MEK/ERK pathways to induce sIL-1Ra production in monocytes (Pathway Figure Optical Character Recognition, )
PMC11354764__F3: ATF4, ATF6, EIF2A, IRS1
  Three main UPR pathways induced by ER stress (Pathway Figure Optical Character Recognition, )
PMC2933688__F3: EGF, EGFR, PDK1, PTEN, TGFA
  EGFR signaling and NHEJ (Pathway Figure Optical Character Recognition, )
PMC10573612__F2: DDR1, DDR2, MAP2, PTEN, RHO
  Exploring the Cellular and Molecular Mechanism of Discoidin Domain Receptors (DDR1 and DDR2) in Bone Formation, Regeneration, and Its Associated Disease Conditions (Pathway Figure Optical Character Recognition, )
PMC2242778__F5: CRK, PXN, RHOA
  Canonical pathway analysis (Pathway Figure Optical Character Recognition, )
PMC10539095__F2: DAAM1, F2, RHO, RYK
  Molecular Basis of Wnt/Beta-Catenin Signaling Pathways in Neurodegenerative Diseases (Pathway Figure Optical Character Recognition, )
PMC10884928__F1: CD38, NADSYN1, NAMPT, NAPRT, NRK, QPRT
  NAD metabolic therapy in metabolic dysfunction-associated steatotic liver disease: Possible roles of gut microbiota (Pathway Figure Optical Character Recognition, )
PMC10526380__F3: MTOR, MYC, PTCH1, SUFU, TP53
  Molecular Classifiers in Skin Cancers: Challenges and Promises (Pathway Figure Optical Character Recognition, )
PMC1551980__F3: CYLD, MYD88, TAB2, TRAF6
  Ubiquitin Signaling in the NFKB Pathway (Pathway Figure Optical Character Recognition, )
PMC2474943__F5: ATF2, ELK1, MAX, TAB1
  Points of action of flavonoids within p38 pathway (Pathway Figure Optical Character Recognition, )
PMC10559995__F3: COMT, STS, UGT1A3, UGT1A9
  Estrogen metabolism pathway in humans (Pathway Figure Optical Character Recognition, )
PMC10451660__F3: AHR, AHRR, ARNT, CYP1B1, SRC
  AhR signaling pathway (Pathway Figure Optical Character Recognition, )
PMC10454712__F2: APRT, GC, GCG
  Diagram of genes and metabolite pathways associated with the major secondary metabolites of tea plants (Pathway Figure Optical Character Recognition, )
PMC10531892__F8: CALR, IL1B, NLRP3, PYCARD, SPDL1
  Thymoquinone, a Novel Multi-Strike Inhibitor of Pro-Tumorigenic Breast Cancer (BC) Markers: CALR, NLRP3 Pathway and sPD-L1 in PBMCs of HR+ and TNBC Patients (Pathway Figure Optical Character Recognition, )
PMC10815665__F3: CXCR1, CXCR2, CXCR4, CXCR6, IFNG
  Proposed conceptual framework for the involvement of CXCR signaling in modulating Th1/Th17-driven pathologies (Pathway Figure Optical Character Recognition, )
PMC1190322__F10: GRB2, RAC1, SHE, TIAM1
  CdGAP mediates cross talk between the Ras/MAPK pathway and the regulation of Rac1 activity (Pathway Figure Optical Character Recognition, )
PMC10530558__F6: ACY1, G6PD, SLC1A5
  Illustration of Altered Glucose Dependency in Drug-Resistant Cancer Cells (Pathway Figure Optical Character Recognition, )
PMC10956371__F1: ATF4, ATF6, EIF2A, XBP1
  UPR signaling pathway (Pathway Figure Optical Character Recognition, )
PMC10218668__F1: CNP, FGF21, NLRP3, VIP
  Therapeutic peptides for lung diseases (Pathway Figure Optical Character Recognition, )
PMC10145673__F1: AHR, AIP, ARNT, EGFR, MTOR, SRC
  G-protein-coupled receptor (GPCR) signaling pathway (Pathway Figure Optical Character Recognition, )
PMC2647780__F1: BDNF, EEF2, EIF4E, RHEB
  Signaling Logic of Activity-Triggered Dendritic Protein Synthesis (Pathway Figure Optical Character Recognition, )
PMC10375449__F8: GPX4, SLC3A2, SLC7A11, STAT3
  Cyclovirobuxine D pretreatment ameliorates septic heart injury through mitigation of ferroptosis (Pathway Figure Optical Character Recognition, )
PMC10036181__F4: DKK1, FGF23, LCN2, SOST
  Molecular and Cellular Crosstalk between Bone and Brain: Accessing Bidirectional Neural and Musculoskeletal Signaling during Aging and Disease (Pathway Figure Optical Character Recognition, )
